Organism: Saccharomyces cerevisiae S288C
Source: Gene Ontology annotations
Aspect: molecular function
Evidence codes: IBA biological aspect of ancestor; IDA direct assay; IEA electronic annotation; IMP mutant phenotype; RCA reviewed computational analysis

Genes annotated directly (2):
- ILV1: enables, IMP PMID:5345980; IEA; IBA; RCA (part of branched-chain amino acid biosynthetic process; occurs in cytosol; has input L-threonine zwitterion; has output 2-oxobutanoate; has output ammonium); 1 more
- CHA1 (L-serine/L-threonine ammonia-lyase CHA1): enables, IDA PMID:7042346; IEA; IBA; RCA (part of L-threonine catabolic process; occurs in cytosol; has input water; has input L-threonine zwitterion; has output water)

GO term: threonine deaminase activity
Catalysis of the reaction: L-threonine = 2-oxobutanoate + NH4.
Identifier: GO:0004794
Synonyms: L-threonine ammonia-lyase (2-oxobutanoate-forming); L-threonine ammonia-lyase activity; L-threonine deaminase activity; L-threonine dehydratase activity; threonine dehydrase activity
Parent terms: is a ammonia-lyase activity
